neuron projection arborization
Homo sapiens, Gene Ontology annotations

The process in which the anatomical structures of a neuron projection are generated and organized into branches. A neuron projection is any process extending from a neural cell, such as axons or dendrites.

Identifier: GO:0140058
Synonyms: neurite arborization; neurite branching; neuron projection branching
Parent terms: is a neuron projection morphogenesis
Child terms with annotated genes: dendrite arborization (9); axon arborization (1)
Aspect: biological process
Evidence codes: IEA electronic annotation; IGI genetic interaction; ISS sequence or structural similarity

Genes annotated directly (5):
- LRP2 (LDL receptor related protein 2): involved in, ISS; IEA
- ROCK1 (Rho associated coiled-coil containing protein kinase 1): involved in, IGI with OPHN1 (occurs in cerebral cortex neuron) PMID:27160703
- LRRK2 (leucine rich repeat kinase 2): involved in, IEA
- TUBA1A (tubulin alpha 1a): involved in, IEA
- NLGN1 (neuroligin 1): involved in, ISS (occurs in hippocampal neuron)

Further genes annotated to more specific terms (10):
CHRNA7, IGF2BP1, NRP1, PHACTR1, PTN, SEMA3A, SSNA1, SULT4A1, TAOK2, ZNF365
